Organism: Xenopus laevis
Source: Alliance of Genome Resources disease annotations
Evidence codes: IEA electronic annotation

Associated genes (13):
- cftr.L (cystic fibrosis transmembrane conductance regulator L homeolog): implicated via orthology, IEA based on CFTR (Hsa)
- cftr.S (cystic fibrosis transmembrane conductance regulator S homeolog): implicated via orthology, IEA based on CFTR (Hsa)
- gnrhr.L (gonadotropin releasing hormone receptor L homeolog): marker via orthology, IEA based on GNRHR (Hsa)
- krt18.3.L (keratin 18, gene 3 L homeolog): marker via orthology, IEA based on KRT18 (Hsa)
- krt18.3.S (keratin 18, gene 3 S homeolog): marker via orthology, IEA based on KRT18 (Hsa)
- krt18.L (keratin 18, type I, gene 1 L homeolog): marker via orthology, IEA based on KRT18 (Hsa)
- krt18.S (keratin 18, type I, gene 1 S homeolog): marker via orthology, IEA based on KRT18 (Hsa)
- tnf.L (tumor necrosis factor L homeolog): marker via orthology, IEA based on TNF (Hsa)
- tnf.S (tumor necrosis factor S homeolog): marker via orthology, IEA based on TNF (Hsa)
- vdr.L (vitamin D receptor L homeolog): marker via orthology, IEA based on VDR (Hsa)
- vdr.S (vitamin D receptor S homeolog): marker via orthology, IEA based on VDR (Hsa)
- vegfa.L (vascular endothelial growth factor A L homeolog): marker via orthology, IEA based on VEGFA (Hsa)
- vegfa.S (vascular endothelial growth factor A S homeolog): marker via orthology, IEA based on VEGFA (Hsa)

Disease: primary sclerosing cholangitis
A sclerosing cholangitis characterized by fibroobliterative inflammation of the biliary tract, leading to cirrhosis and portal hypertension.
Identifier: DOID:0060643
Synonyms: primary sclerosing cholangitides; PSC
Parent terms: is a sclerosing cholangitis
